GOMF_3_ALPHA_HYDROXYSTEROID_3_DEHYDROGENASE_NAD_P_PLUS_ACTIVITY
Mus musculus, MSigDB 2026.2.Mm, GO molecular function

3-alpha-hydroxysteroid 3-dehydrogenase [NAD(P)+] activity

Exact source: GO:0140169

Members (12):
- Dhrs7 (dehydrogenase/reductase 7)
- Akr1c6 (aldo-keto reductase family 1, member C6)
- Akr1c21 (aldo-keto reductase family 1, member C21)
- Akr1cl (aldo-keto reductase family 1, member C-like)
- Akr1c14 (aldo-keto reductase family 1, member C14)
- Hsd17b7 (hydroxysteroid (17-beta) dehydrogenase 7)
- Akr1c13 (aldo-keto reductase family 1, member C13)
- Akr1c12 (aldo-keto reductase family 1, member C12)
- Akr1c20 (aldo-keto reductase family 1, member C20)
- Akr1c19 (aldo-keto reductase family 1, member C19)
- Dhrs4 (dehydrogenase/reductase 4)
- Akr1c18 (aldo-keto reductase family 1, member C18)
